Organism: Homo sapiens
Source: Harmonizome dataset Guide to Pharmacology Chemical Ligands of Receptors
Set type: ligand (chemical)
Association: receptor-ligand (chemical) associations by expert curation
Measurement: association by literature curation

Genes (15):
- KCNJ4 (potassium inwardly rectifying channel subfamily J member 4)
- HCN3 (hyperpolarization activated cyclic nucleotide gated potassium channel 3)
- HCN4 (hyperpolarization activated cyclic nucleotide gated potassium channel 4)
- HCN2 (hyperpolarization activated cyclic nucleotide gated potassium and sodium channel 2)
- KCNJ5 (potassium inwardly rectifying channel subfamily J member 5)
- KCNJ13 (potassium inwardly rectifying channel subfamily J member 13)
- KCNJ1 (potassium inwardly rectifying channel subfamily J member 1)
- KCNJ12 (potassium inwardly rectifying channel subfamily J member 12)
- KCNJ16 (potassium inwardly rectifying channel subfamily J member 16)
- HCN1 (hyperpolarization activated cyclic nucleotide gated potassium channel 1)
- KCNJ15 (potassium inwardly rectifying channel subfamily J member 15)
- KCNH3 (potassium voltage-gated channel subfamily H member 3)
- KCNJ2 (potassium inwardly rectifying channel subfamily J member 2)
- KCNJ10 (potassium inwardly rectifying channel subfamily J member 10)
- KCNJ14 (potassium inwardly rectifying channel subfamily J member 14)

Set: Cs+
Link: http://www.guidetopharmacology.org/GRAC/LigandDisplayForward?ligandId=2356
